Disease: autosomal recessive pyridoxine-refractory sideroblastic anemia 2
Species: Danio rerio
Database: Alliance of Genome Resources disease annotations
Description: A sideroblastic anemia that is characterized by microcytic hypochromic anemia and iron overload, and has material basis in autosomal recessive inheritance of mutation in the SLC25A38 gene.
Identifier: DOID:0060065
Synonyms: autosomal recessive pyridoxine-refractory sideroblastic anaemia 2; pyridoxine-refractory autosomal recessive sideroblastic anaemia; pyridoxine-refractory autosomal recessive sideroblastic anemia; pyridoxine-refractory sideroblastic anemia 2; SIDBA2; SIDEROBLASTIC ANEMIA 2
Parent terms: is a autosomal recessive disease; is a sideroblastic anemia
Evidence codes: IEA electronic annotation

Associated genes (2):
- slc25a38a (solute carrier family 25 member 38a): implicated via orthology, IEA based on SLC25A38 (Hsa)
- slc25a38b (solute carrier family 25 member 38b): implicated via orthology, IEA based on SLC25A38 (Hsa)
